# hsa-miR-551a

Organism: Homo sapiens
Source: Enrichr library TargetScan microRNA 2017
Set type: predicted targets of a microRNA
Resource: http://www.targetscan.org/

Genes (318):
ABHD2, ACAP3, ACE, ACER2, ACTC1, ACVRL1, ADCY9, ADGRL1, ADIRF, ADNP2, ADPRHL1, AEN, AIF1L, ALS2CL, ANGPTL4, ANKRD50, ANKS1A, ANXA11, AP5Z1, ARHGEF3, ARHGEF9, ARRB1, ATG14, ATP2A1, ATP6V0D1,
ATP8B2, ATXN7, AXL, BCL2, BCL9L, BNC2, C1QTNF2, C2CD4C, C5orf63, CABP5, CACNA1B, CACNA2D4, CACNG7, CACUL1, CALM3, CANT1, CASP2, CASZ1, CBX2, CCDC174, CCDC3, CDC42BPB, CDH6, CDK17, CDR2,
CEMIP2, CEP63, CFAP77, CHID1, CHMP4B, CHRNB2, CHST11, CIMIP2C, CNGA3, CNKSR3, COL12A1, COX10, CRACR2B, CRB2, CRTC1, CRYAA, CSMD2, CTIF, CYP4F22, DDIT4L, DENND11, DISC1, DNAJB12, DNMT3A, DOK6,
DPAGT1, E2F6, ENDOD1, EPAS1, EPPK1, ERBB4, ERC1, EXOSC6, F2RL3, FAM111A, FAM168B, FAM180B, FAM3A, FAM81A, FAT3, FAXC, FBXO31, FOXA2, FOXL1, FRMD6, FZR1, GALNTL6, GCNT1, GFRA1, GLIS3,
GLRA2, GMDS, GPRIN1, GPX6, GRIN2B, GSC, H6PD, HCFC1, HEMK1, HES7, HEYL, HNF4A, HOXA7, HOXB9, HSF1, HTR3B, ICAM4, IER3, IL11, IL22RA2, IL4R, IL6ST, IQCE, ITGBL1, IYD,
JRK, KAT6A, KBTBD11, KCNAB3, KCNIP3, KCNK15, KIAA0232, KIF13B, KIF1A, KIF5C, KRT34, LCNL1, LDLRAP1, LINC02875, LINC02902, LMO7, LMTK2, LPIN2, LRCH4, LSS, MAFG, MAGIX, MAP3K21, MAPKBP1, MATN1,
MAU2, MAVS, MEF2C, MFAP3L, MMP25, MRPL30, MRS2, MVB12A, NAPB, NCOA4, NDEL1, NDOR1, NDUFA9, NEO1, NEURL1, NEUROG3, NEXMIF, NFIB, NKD1, NKIRAS2, NNAT, NRIP2, NSD2, NTRK2, NUBP2,
NUP93, OGFOD3, OGT, OLIG1, ORAI2, OTOR, PAG1, PAGR1, PAK4, PARD3B, PARD6G, PCBP3, PCYT2, PDCD2, PDE4C, PDE4DIP, PDLIM2, PELI3, PGAM5, PHF2, PHF21A, PJA1, PLEKHA5, PNKD, POTEM,
PPP2R1B, PRKAG3, PRMT2, PRXL2B, PSD3, PSKH1, PSTPIP2, PTK2, PTP4A3, PTPRH, RAB6B, RABL3, RAI1, RALBP1, RAPGEFL1, RASGRP4, RASSF5, RBFA, RCN3, RDM1, REM2, RERE, REXO1, RFNG, RIPK4,
RMP64, RNF168, RPA1, RPS24, RRP15, RSAD1, SCG3, SCN5A, SCRT1, SDHC, SEC16A, SELENOS, SEMA7A, SFXN5, SH3BP1, SIVA1, SLC25A10, SLC25A41, SLC39A3, SLC5A3, SLC6A6, SLC7A1, SMCR8, SMPD4, SMYD4,
SNX33, SOCS3, SORCS2, SP6, SPATA31D3, SPATA31D4, SPPL2B, SRCIN1, ST3GAL1, STK32B, STN1, STX1B, SZRD1, TAPBP, TAPT1, TAS1R1, TCHH, TEKT4P2, TENT5B, TIMELESS, TIPE1, TLCD4, TLCD5, TLE3, TMED3,
TMEM114, TMEM120B, TMEM121B, TMEM141, TMEM167B, TMEM186, TMEM255A, TMPRSS4, TNNI1, TOB2, TRAF1, TRIM31, TRIP4, TRPM7, TSGA13, TSPEAR, UBALD2, UBN2, UCK2, UPB1, UQCRQ, USP4, WDFY4, WDR20, WIPF1,
XKR5, ZC3H12D, ZFP36, ZFYVE28, ZHX3, ZIC1, ZIC3, ZMAT3, ZNF276, ZNF280C, ZNF287, ZNF35, ZNF562, ZNF581, ZNF707, ZNF780A, ZNF853, ZSCAN25
